Gene list: HP_ABNORMALITY_OF_THE_HAND
Species: Homo sapiens
Database: MSigDB 2026.2.Hs, Human Phenotype Ontology
Description: Abnormality of the hand. An abnormality affecting one or both hands. [https://orcid.org/0000-0002-0736-9199]
Exact source: HP:0001155

Members (1679):
AAAS, AAGAB, ABCA12, ABCA3, ABCC6, ABCC8, ABCC9, ABL1, ACAN, ACBD6, ACD, ACOX1, ACP5, ACSL4, ACTA1, ACTA2, ACTB, ACTG1, ACTG2, ACTL6B, ACVR1, ACVRL1, ADA2, ADAMTS10, ADAMTS15,
ADAMTS17, ADAMTS2, ADAMTS3, ADAMTSL1, ADAMTSL2, ADAT3, ADGRG6, ADH5, ADNP, AEBP1, AFF2, AFF3, AFF4, AGO2, AGPAT2, AHDC1, AHI1, AHSG, AIFM1, AIP, AKT1, AKT3, ALDH18A1, ALDH1A2, ALDH3A2,
ALDH6A1, ALG12, ALG13, ALG14, ALG3, ALG6, ALG9, ALMS1, ALOX12B, ALOXE3, ALPK3, ALS2, ALX1, ALX3, ALX4, AMER1, AMMECR1, AMOTL1, ANAPC1, ANKLE2, ANKRD11, ANKRD55, ANO5, ANTXR2, AP1B1,
AP1G1, AP4M1, APC, APC2, AQP5, ARCN1, ARHGAP19, ARHGAP31, ARHGEF2, ARID1A, ARID1B, ARID2, ARL13B, ARL3, ARL6, ARMC9, ARPC4, ARSB, ARSL, ARVCF, ARX, ASAH1, ASCC3, ASNS, ASPH,
ASPN, ASPRV1, ASXL1, ASXL2, ASXL3, ATAD1, ATG7, ATL1, ATL3, ATN1, ATP11A, ATP13A2, ATP2A2, ATP2B1, ATP6V0A2, ATP6V1A, ATP6V1B2, ATP6V1E1, ATP7A, ATP7B, ATR, ATRIP, ATRX, ATXN7L3, AUTS2,
B3GALT6, B3GAT3, B3GLCT, B4GALT7, B9D1, B9D2, BANF1, BAP1, BAZ1B, BBIP1, BBS1, BBS10, BBS12, BBS2, BBS4, BBS5, BBS7, BBS9, BCL11A, BCOR, BCORL1, BCR, BGN, BHLHA9, BICD2,
BICRA, BIN1, BLM, BLTP1, BMP1, BMP15, BMP2, BMP4, BMP6, BMPR1A, BMPR1B, BNC1, BNIP1, BORCS8, BPNT2, BPTF, BRAF, BRAT1, BRCA1, BRCA2, BRD4, BRF1, BRIP1, BRPF1, BSCL2,
BTRC, BUB1, BUB1B, BUB3, BUD13, BUD23, C1R, C2CD3, CACHD1, CACNA1E, CACNA2D1, CADM3, CAMK2G, CAMTA1, CANT1, CAPN3, CAPRIN1, CARD14, CASK, CAST, CASZ1, CAV1, CAV3, CBFB, CBL,
CBS, CBY1, CC2D2A, CCBE1, CCDC22, CCDC28B, CCDC32, CCDC47, CCDC8, CCDC88A, CCDC91, CCN2, CCN6, CCND2, CCNK, CCNQ, CCR6, CCT3, CD244, CD247, CD28, CD4, CD55, CD96, CDC42,
CDC42BPB, CDC45, CDC6, CDH11, CDH3, CDK10, CDK19, CDK5, CDKL5, CDKN1C, CDSN, CDT1, CENPE, CEP104, CEP120, CEP152, CEP19, CEP290, CEP295, CEP41, CEP55, CEP57, CEP63, CERS3, CFAP418,
CFTR, CHASERR, CHCHD10, CHD1, CHD4, CHD6, CHD7, CHD8, CHN1, CHRNA1, CHRNA7, CHRND, CHRNG, CHST11, CHST14, CHST3, CHSY1, CHUK, CIB1, CIBAR1, CIC, CIITA, CILK1, CITED2, CKAP2L,
CLCF1, CLCN3, CLCN7, CLDN16, CLIC2, CLIP2, CLP1, CNKSR2, CNOT1, CNOT2, CNOT3, CNTN1, CNTNAP1, COASY, COG1, COG4, COG5, COG6, COG7, COG8, COL10A1, COL11A1, COL11A2, COL12A1, COL13A1,
COL14A1, COL17A1, COL1A1, COL1A2, COL25A1, COL27A1, COL2A1, COL3A1, COL5A1, COL5A2, COL6A1, COL6A2, COL6A3, COL7A1, COL9A1, COL9A2, COL9A3, COLQ, COMP, COMT, COPB1, COX14, COX4I1, COX7B, CPAP,
CPLANE1, CPLX1, CPT2, CREBBP, CRELD1, CRIPT, CRKL, CRLF1, CRNKL1, CRPPA, CSGALNACT1, CSNK2A1, CSPP1, CST6, CSTA, CTBP1, CTC1, CTCF, CTDP1, CTLA4, CTNNB1, CTNND2, CTSB, CTSC, CTSD,
CTSK, CTU2, CUL3, CUL4B, CUL7, CWC27, CWF19L1, CYP26B1, CYP27A1, CYP4F22, DACT1, DCHS1, DCTN1, DDR2, DDX11, DDX59, DDX6, DEAF1, DEPDC5, DGCR2, DGCR6, DGCR8, DHCR24, DHCR7, DHODH,
DHPS, DHRS3, DHX30, DIS3L2, DKC1, DLG4, DLG5, DLK1, DLL3, DLL4, DLX3, DLX4, DLX5, DLX6, DMRT2, DMXL2, DNA2, DNAJC21, DNAJC30, DNM1L, DNMT3A, DOCK3, DOCK6, DOK7, DONSON,
DOT1L, DPAGT1, DPF2, DPH1, DPH2, DPH5, DPM1, DPP9, DPYD, DPYS, DPYSL5, DSC2, DSE, DSG1, DSP, DST, DVL1, DVL3, DYM, DYNC1H1, DYNC2H1, DYNC2I1, DYNC2I2, DYNC2LI1, DYNLT2B,
DYRK1A, DYSF, EBF3, EBP, ECE1, ECEL1, EDA, EDA2R, EED, EEFSEC, EFEMP1, EFEMP2, EFL1, EFNB1, EFTUD2, EGR2, EHMT1, EIF2AK3, EIF2AK4, EIF2S3, EIF4A2, EIF4A3, EIF4H, ELFN1, ELN,
EMC1, EMG1, EMILIN1, EN1, ENPP1, EOGT, EP300, EPB41L1, EPS15L1, ERCC1, ERCC2, ERCC4, ERCC5, ERCC6, ERCC8, ERF, ERI1, ESAM, ESCO2, ESS2, EVC, EVC2, EXOC6B, EXOSC2, EXOSC5,
EXOSC9, EXT1, EXT2, EXTL3, EZH2, FAAP100, FAM13A, FAM149B1, FAM177A1, FAM50A, FANCA, FANCB, FANCC, FANCD2, FANCE, FANCF, FANCG, FANCI, FANCL, FANCM, FARSA, FAT4, FBLN5, FBN1, FBN2,
FBXL3, FBXO11, FBXO22, FBXO28, FBXO38, FBXW11, FBXW4, FCGR2A, FEM1B, FERMT1, FGD1, FGD4, FGF10, FGF16, FGF9, FGFR1, FGFR2, FGFR3, FGFRL1, FHL1, FIBP, FIG4, FIGLA, FILIP1, FKBP6,
FKTN, FLG, FLI1, FLNA, FLNB, FLNC, FLT4, FLVCR1, FMR1, FN1, FOXE3, FOXP1, FOXP2, FRA10AC1, FRAS1, FSHR, FTO, FTSJ1, FXN, FZD2, G6PC3, GABBR1, GABBR2, GABRA3, GABRD,
GALC, GALNS, GALNT2, GAN, GARS1, GATA1, GATA2, GATA4, GATA5, GATA6, GATAD2B, GBF1, GDAP1, GDF1, GDF5, GDF6, GGCX, GJA1, GJA5, GJA8, GJB1, GJB2, GJB3, GJB4, GJB6,
GLA, GLB1, GLDN, GLE1, GLI1, GLI2, GLI3, GLYCTK, GMNN, GMPPA, GNAI1, GNAO1, GNAS, GNAS-AS1, GNB1, GNB2, GNE, GNPNAT1, GNPTAB, GNPTG, GNS, GON4L, GON7, GORAB, GP1BB,
GPC3, GPC4, GPKOW, GPR101, GPR35, GPX4, GRB10, GRHL2, GRIK2, GRIN1, GRM7, GTF2I, GTF2IRD1, GTF2IRD2, GTF3C3, GTPBP1, GTPBP2, GUSB, GYG1, H19, H3-3A, H3-3B, H4C3, H4C5, H4C9,
HACD1, HARS1, HBB, HCCS, HDAC4, HDAC6, HDAC8, HEATR3, HECTD4, HEPACAM, HERC1, HERC2, HES7, HESX1, HEY2, HFE, HHAT, HIC1, HINT1, HIRA, HIVEP2, HK1, HLA-DRB1, HMGA2, HNRNPA1,
HNRNPDL, HNRNPH1, HNRNPH2, HNRNPK, HNRNPR, HOXA11, HOXA13, HOXD13, HPGD, HRAS, HS2ST1, HSD17B4, HSPB1, HSPB3, HSPB8, HSPG2, HTT, HUWE1, HYAL1, HYAL2, HYLS1, HYOU1, IARS1, IARS2, IDH1,
IDS, IDUA, IFIH1, IFITM5, IFT122, IFT140, IFT172, IFT27, IFT43, IFT52, IFT56, IFT57, IFT74, IFT80, IGF1, IGF1R, IGF2, IGHMBP2, IHH, IL10, IL11RA, IL21, IL2RA, IL2RB, IL6ST,
INF2, INPP5E, INPPL1, INSR, INTU, IPO8, IQCE, IRF5, IRF6, IRX5, ITCH, ITGA7, ITGB4, ITGB6, ITPR3, IVNS1ABP, JAG1, JARID2, JKAMP, JMJD1C, JPH1, JUP, KANK2, KANSL1, KAT6A,
KAT6B, KAT8, KATNB1, KATNIP, KCNA1, KCNAB2, KCNE5, KCNH1, KCNJ11, KCNJ2, KCNJ5, KCNJ8, KCNK4, KCNK9, KCNN3, KCTD1, KDF1, KDM1A, KDM2B, KDM4B, KDM5A, KDM5B, KDM5C, KDM6A, KDM6B,
KDR, KDSR, KIAA0319L, KIAA0586, KIAA0753, KIAA0825, KICS2, KIDINS220, KIF15, KIF1A, KIF21A, KIF22, KIF5A, KIF5C, KIF7, KIFBP, KIT, KL, KLF13, KLHL15, KLHL24, KLHL40, KLHL41, KLHL9, KLK11,
KMT2A, KMT2B, KMT2C, KMT2D, KMT2E, KNSTRN, KPTN, KRAS, KRT1, KRT10, KRT14, KRT16, KRT17, KRT2, KRT5, KRT6A, KRT6B, KRT6C, KRT74, KRT83, KRT85, KRT9, L1CAM, LAGE3, LAMA3,
LAMA5, LAMB2, LAMB3, LAMC2, LARGE1, LARS1, LAS1L, LBR, LDB3, LEF1, LEMD3, LETM1, LFNG, LGI1, LHX3, LHX4, LIFR, LIG3, LIG4, LIMK1, LIPN, LMBR1, LMNA, LMNB2, LMOD3,
LMX1B, LONP1, LORICRIN, LOX, LRBA, LRP1, LRP4, LRP5, LRRC7, LSS, LTBP1, LTBP2, LTBP3, LTBP4, LUZP1, LZTFL1, LZTR1, MACROH2A1, MAD2L2, MADD, MAF, MAFB, MAGEL2, MAN1B1, MAN2C1,
MAP1B, MAP2K1, MAP2K2, MAP3K20, MAP3K7, MAPK1, MAPRE2, MAPT, MARS1, MASP1, MAT2A, MATN3, MATR3, MAU2, MAX, MB, MBD5, MBTPS1, MBTPS2, MCM3AP, MCOLN1, MCTP2, MECOM, MECP2, MED12,
MED12L, MED13L, MED16, MED25, MEF2C, MEFV, MEG3, MEGF10, MEGF8, MEIS2, MEN1, MESP2, MET, METTL27, MFAP5, MFN2, MGAT2, MGP, MIA3, MIR140, MIR17HG, MITF, MKKS, MKRN3, MKS1,
MLXIPL, MMP1, MMP14, MMP2, MMP23B, MOCS3, MOGS, MORC2, MPV17, MPZ, MRAS, MRPS22, MRPS28, MSH4, MSL2, MSL3, MST1, MSX2, MT-TS1, MTFMT, MTHFS, MTM1, MTOR, MTR, MTX2,
MUC5B, MUSK, MYBPC1, MYCN, MYH11, MYH3, MYH7, MYH8, MYL11, MYL2, MYLK, MYMK, MYMX, MYOD1, MYSM1, NAA10, NAA20, NAA80, NALCN, NANS, NARS1, NARS2, NAV3, NBAS, NCF1,
NCKAP1L, NDC1, NDE1, NDN, NDRG1, NDUFB11, NEB, NECTIN1, NECTIN4, NEDD4L, NEFL, NEK1, NEK9, NELFA, NEUROD2, NEXMIF, NF1, NFASC, NFIX, NFKBIL1, NGLY1, NHP2, NHS, NIN, NIPAL4,
NIPBL, NKAP, NKX2-5, NKX2-6, NKX3-2, NLRP1, NLRP3, NOD2, NOG, NONO, NOP10, NOS3, NOTCH1, NOTCH2, NOTCH3, NPAP1, NPHP1, NPM1, NPR2, NPR3, NR2F1, NR4A2, NR5A1, NRAS, NSD1,
NSD2, NSDHL, NSMCE2, NTNG1, NTRK1, NUP107, NUP133, NUP188, NUP37, NUP85, NUP88, NXN, OBSL1, OCA2, OCRL, ODC1, OFD1, OGT, OPA3, ORC1, ORC4, ORC6, OSGEP, OTUD5, OTUD6B,
P3H1, P4HTM, PACS1, PACS2, PAFAH1B1, PAH, PAICS, PAK3, PALB2, PAN2, PAPPA2, PARN, PAX1, PAX3, PCDHGC4, PCGF2, PCNT, PCYT1A, PDE3A, PDE4D, PDE6D, PDGFRB, PDHA1, PDK3, PDPN,
PDXK, PEPD, PERP, PEX1, PEX10, PEX11B, PEX12, PEX13, PEX14, PEX16, PEX19, PEX2, PEX26, PEX3, PEX5, PEX6, PEX7, PGAP2, PGAP3, PGM2L1, PHEX, PHF21A, PHF6, PHF8, PHGDH,
PHIP, PHOX2A, PHYH, PI4KA, PIBF1, PIEZO2, PIGA, PIGB, PIGF, PIGG, PIGH, PIGL, PIGN, PIGO, PIGP, PIGQ, PIGS, PIGV, PIGW, PIGY, PIK3C2A, PIK3CA, PIK3CD, PIK3R1, PIK3R2,
PITX1, PKDCC, PKP1, PLAA, PLAG1, PLEC, PLEKHG5, PLK4, PLOD1, PLOD3, PLXND1, PMM2, PMP22, PNKP, PNPLA1, PNPLA2, PNPLA6, POC1A, POFUT1, POGLUT1, POGZ, POLA1, POLG, POLR1A, POLR3A,
POLR3GL, POLR3H, POLRMT, POMP, POR, PORCN, POU1F1, PPFIA3, PPIB, PPM1D, PPOX, PPP1R13L, PPP1R15B, PPP1R21, PPP2CA, PPP2R1A, PPP2R3C, PPP3CA, PQBP1, PRDM16, PRDM5, PRG4, PRIM1, PRKACA, PRKACB,
PRKAR1A, PRKAR1B, PRKCZ, PRKD1, PRKDC, PRKG1, PRKG2, PRMT7, PROKR2, PROP1, PRR12, PRX, PSAP, PSENEN, PSMB4, PSMB8, PSMC3IP, PSMD12, PTBP1, PTCH1, PTCH2, PTCRA, PTDSS1, PTEN, PTF1A,
PTH1R, PTHLH, PTPN11, PTPN2, PTPN22, PTPN6, PTPRF, PTRH2, PUF60, PUM1, PWAR1, PWRN1, PYCR2, PYROXD1, QRICH1, RAB11B, RAB18, RAB23, RAB33B, RAB34, RAB3GAP1, RAB3GAP2, RAC1, RAD21, RAD51,
RAD51C, RAF1, RAI1, RAPSN, RASA2, RASGRP1, RB1, RBBP8, RBM10, RBM28, RBM8A, RBMX, RBPJ, RBSN, RECQL, RECQL4, REEP1, REL, RELN, RERE, RETREG1, REV3L, RFC2, RFC4, RFT1,
RFWD3, RFX7, RHBDF2, RHOBTB2, RIGI, RIN2, RIPK4, RIPPLY2, RIT1, RLIM, RMP64, RMRP, RNF13, RNF2, RNF216, RNU2-2, RNU4-2, RNU4ATAC, RNU5B-1, ROBO1, ROR2, RPGRIP1, RPGRIP1L, RPL10, RPL11,
RPL15, RPL17, RPL18, RPL26, RPL27, RPL31, RPL35, RPL35A, RPL5, RPL8, RPL9, RPS10, RPS15A, RPS17, RPS19, RPS20, RPS23, RPS24, RPS26, RPS27, RPS28, RPS29, RPS6KA3, RPS7, RRAS,
RRAS2, RREB1, RRM1, RRM2B, RSPO1, RSPO2, RSPRY1, RTEL1, RTL1, RTN2, RTTN, RUNX2, RUSC2, RYR1, RYR3, SACS, SALL1, SALL4, SAMD9, SASH1, SAT1, SATB1, SATB2, SBDS, SBF2,
SC5D, SCAPER, SCARF2, SCLT1, SCN1B, SCN2A, SCN4A, SCN9A, SCNM1, SCO2, SCUBE3, SCYL2, SDCCAG8, SDHB, SDHC, SDR9C7, SEC24C, SELENON, SEM1, SEMA3E, SEMA4D, SEMA5A, SEPSECS, SERPINB7, SET,
SETBP1, SETD1B, SETD2, SETD5, SF3B2, SF3B4, SFTPA1, SFTPA2, SFTPC, SH2B1, SH3PXD2B, SHANK3, SHH, SHMT2, SHOC2, SHOX, SIAH1, SIGMAR1, SIK1, SIK3, SIL1, SIM1, SIN3A, SKI, SLC10A7,
SLC12A6, SLC13A1, SLC18A3, SLC22A4, SLC25A12, SLC25A21, SLC25A22, SLC25A24, SLC25A46, SLC26A2, SLC29A3, SLC2A10, SLC32A1, SLC34A2, SLC35A2, SLC35A3, SLC35B2, SLC35C1, SLC35D1, SLC39A13, SLC4A10, SLC52A2, SLC52A3, SLC5A6, SLC6A1,
SLC6A11, SLC6A17, SLC6A9, SLC9A6, SLC9A7, SLCO2A1, SLURP1, SLX4, SMAD2, SMAD3, SMAD4, SMARCA2, SMARCA4, SMARCAD1, SMARCB1, SMARCC2, SMARCD1, SMARCE1, SMC1A, SMC3, SMC5, SMG9, SMO, SMOC1, SMPD4,
SMS, SNAP29, SNAPIN, SNIP1, SNORD115-1, SNORD116-1, SNRPB, SNRPN, SNUPN, SON, SOS1, SOS2, SOST, SOX11, SOX18, SOX4, SOX5, SOX6, SOX9, SP7, SPARC, SPART, SPECC1L, SPEG, SPEN,
SPG11, SPIDR, SPOP, SPOUT1, SPRED1, SPRED2, SPRTN, SPTAN1, SPTBN1, SPTLC1, SPTLC2, SQSTM1, SRCAP, SRD5A3, SRRM2, SRSF1, SRY, STAG1, STAG2, STAMBP, STAT4, STIM1, STK11, STN1, STS,
STUB1, STX16, STX1A, STXBP1, SUFU, SULT2B1, SUMF1, SUPT16H, SUZ12, SVBP, SVIL, SYNE1, TAF4, TAF6, TAPT1, TASP1, TAT, TBC1D24, TBC1D2B, TBC1D32, TBCB, TBCE, TBCK, TBL1XR1, TBL2,
TBR1, TBX1, TBX15, TBX2, TBX22, TBX3, TBX4, TBX5, TBX6, TCF12, TCF20, TCF4, TCTN1, TCTN2, TCTN3, TDO2, TELO2, TERC, TERT, TFAP2A, TFAP2B, TFE3, TFG, TFR2, TGDS,
TGFB1, TGFB2, TGFB3, TGFBR1, TGFBR2, TGM1, TGM5, THOC2, THSD4, TIA1, TIMM8A, TINF2, TK2, TLK2, TLL1, TM2D3, TMCO1, TMEM107, TMEM138, TMEM147, TMEM216, TMEM218, TMEM231, TMEM237, TMEM270,
TMEM53, TMEM67, TMEM70, TMEM94, TNFRSF1B, TNNI2, TNNT3, TNXB, TOE1, TOGARAM1, TOMM7, TONSL, TOP2B, TOP3A, TOPORS, TOR1A, TOR1AIP1, TP53RK, TP63, TPM2, TPM3, TPR, TPRKB, TRA2B, TRAF7,
TRAIP, TRAPPC11, TRAPPC2, TRAPPC9, TREM2, TREX1, TRIM2, TRIM32, TRIM33, TRIM37, TRIM8, TRIO, TRIP11, TRIP13, TRMT10A, TRPM3, TRPM4, TRPS1, TRPV3, TRPV4, TRRAP, TSEN15, TSEN2, TSEN34, TSEN54,
TSHZ3, TSR2, TTC21B, TTC8, TTN, TUBA1A, TUBB, TUBB2B, TUBB3, TUFT1, TWIST1, TWIST2, TXNDC15, TYMP, TYMS, TYROBP, UBA1, UBA2, UBAP2L, UBE2T, UBE3A, UBE3B, UBE4B, UBR1, UBR5,
UBR7, UFC1, UFD1, UFSP2, UGGT1, UNC13A, UNC80, UPF3B, UROS, USB1, USP7, USP9X, VAC14, VCP, VKORC1, VPS13B, VPS33A, VPS33B, VPS35L, VPS37D, VPS51, WAC, WASF1, WASHC5, WDPCP,
WDR11, WDR19, WDR26, WDR35, WDR37, WDR4, WDR73, WDR81, WDR83OS, WFS1, WIPI2, WLS, WNK1, WNK3, WNT10A, WNT10B, WNT5A, WNT7A, WRAP53, WRN, WSB2, WWOX, XPO1, XRCC2, XYLT1,
XYLT2, YARS1, YRDC, YWHAE, YY1, YY1AP1, ZBTB20, ZC4H2, ZDHHC9, ZEB2, ZFPM2, ZFX, ZIC1, ZIC3, ZMIZ1, ZMPSTE24, ZMYM2, ZNF141, ZNF292, ZNF407, ZNF423, ZNF462, ZNF469, ZNF668, ZNF699,
ZNHIT3, ZRSR2, ZSWIM6, ZSWIM7
